Compound: Biogastrone
Species: Homo sapiens
Database: DSigDB
Evidence: PubChem bioassay activity

Targets (2):
- ABCB1 (ATP binding cassette subfamily B member 1)
- NFE2L2 (NFE2 like bZIP transcription factor 2): Ratio Potency (uM) 16.1523 uM; Potency 26.6011 uM
